Organism: Mus musculus
Source: Alliance of Genome Resources curated wild-type expression
Aspect: anatomical structure

Genes expressed here (1):
- Fgfr2 (fibroblast growth factor receptor 2): (TS24, RNA in situ) PMID:27590203

Further genes annotated to more specific terms (2):
Fgf10, Eda

Structure: maxillary sinus gland
Identifier: EMAPA:38112
Parent terms: is a nasal gland
Child terms with annotated genes: maxillary sinus gland epithelium (1); maxillary sinus gland mesenchyme (1)
